Disease: osteogenesis imperfecta type 5
Species: Homo sapiens
Database: GenCC gene-disease validity submissions
Identifier: MONDO:0012591

Genes (1):
- IFITM5 (interferon induced transmembrane protein 5): strong (autosomal dominant, Labcorp Genetics (formerly Invitae)) PMID:22863190 PMID:22863195; supportive (autosomal dominant, Orphanet) PMID:22863190 PMID:22863195; definitive (autosomal dominant, G2P) PMID:22863190 PMID:22863195; strong (autosomal dominant, PanelApp Australia) PMID:22863190 PMID:22863195
